# peptidyl-arginine 3-dioxygenase activity

Organism: Gallus gallus
Source: Gene Ontology annotations
Aspect: molecular function
Evidence codes: IBA biological aspect of ancestor; IEA electronic annotation

Catalyzes the reaction: 2-oxoglutarate + [protein]-L-arginine + O2 = [protein]-(3R)-3-hydroxy-L-arginine + CO2 + succinate.

Genes annotated directly (1):
- KDM8 (lysine demethylase 8): enables, IBA; IEA

Identifier: GO:0106157
Synonyms: L-arginine 3-hydroxylase activity
Parent terms: is a 2-oxoglutarate-dependent dioxygenase activity; is a catalytic activity, acting on a protein
